Organism: Homo sapiens
Source: Enrichr library BioPlex 2017
Set type: proteins that physically interact with the named protein or belong to its complex
Resource: http://bioplex.hms.harvard.edu/

Genes (14):
HMGCL, RCHY1, TRMT61B, TMOD4, OXLD1, MCAT, PCK2, ECHDC2, FDPS, DUSP19, THEM4, CAMK2D, NDUFS6, TMOD3

Set: ALAS1
